microRNA set: Pluripotent Stem Cells
Species: Mus musculus
Database: miEAA, miRWalk Organs mature

microRNAs (4):
mmu-let-7c-5p, mmu-miR-106b-5p, mmu-miR-9-5p, mmu-miR-93-5p
